nor
Homo sapiens, Harmonizome dataset GeneRIF Biological Term Annotations

A region of a chromosome where nucleoli form during interphase, and where genes encoding the largest rRNA precursor transcript are tandemly arrayed. (Gene Ontology, GO_0005731)

Set type: biological term
Association: gene-biological term associations from literature-supported statements describing functions of genes
Measurement: association by literature curation

Genes (549):
ABCA13, ABCB1, ABCC1, ABCC2, ABCC3, ABCG2, ACE, ACOT12, ACP5, ACTG1, ADAM10, ADAM17, ADAM22, ADAMTS13, ADCY3, ADD1, ADIPOQ, ADIPOR1, ADIPOR2, ADRB2, ADRM1, ADSL, AGT, AGTR1, AKT1,
ALK, ALOX5AP, ALPL, AMBP, ANGPT2, ANKH, ANXA5, APC, APCS, APEX1, APLP1, APOA1, APOA5, APOB, APOBEC3G, APOE, APOM, APP, AR, ARMS2, ARRB1, ARRB2, ARTN, ASB2, ATL1,
ATP13A2, AURKA, AXIN1, AZF1, BACE1, BAK1, BARD1, BAX, BCL2, BDKRB2, BDNF, BIRC5, BMI1, BRCA1, BRCA2, BST2, BUB3, C5AR2, CACNA1C, CACNA1G, CACNA2D3, CALCA, CAPN10, CARM1, CASP12,
CASP7, CASP8, CAV1, CCK, CCL2, CCL22, CCL3L1, CCL4L2, CCL5, CCND1, CCR2, CCR3, CCR5, CCR7, CD14, CD163, CD209, CD24, CD28, CD36, CD38, CD40LG, CD44, CD86, CDC20,
CDCA8, CDK4, CDK5R1, CDKN1A, CDKN1B, CDKN2A, CELA3B, CELF2, CETP, CFH, CFTR, CGA, CHAT, CHEK1, CHFR, CHGA, CHRM3, CHRNA2, CHRNA7, CHRNB2, CHUK, CIITA, CIRBP, CLDN7, CLOCK,
CLTC, CNDP1, CNR1, COMT, CPE, CPT1A, CR1, CREBBP, CRLF2, CRLS1, CRP, CRYAB, CRYGD, CSF2, CSPG4, CST3, CTCFL, CTLA4, CTNNA3, CTNNB1, CTNNBIP1, CUL2, CXCL10, CXCL12, CXCL8,
CYBB, CYLD, CYP11B2, CYP17A1, CYP19A1, CYP1A1, CYP2E1, CYP46A1, DAPK1, DAXX, DCTN1, DDIT3, DEFB4A, DFFB, DHH, DIO2, DIRAS3, DMPK, DMRT1, DNMT1, DNMT3B, DPP9, DPYSL2, DRD2, DRD3,
EDN3, EDNRA, EEF1A1, EFEMP1, EGFR, EGLN1, EIF4ENIF1, EMD, EN2, ENPP1, EPCAM, EPHX1, ERBB2, ERCC1, ERCC2, ERG, ESR1, EZR, F2, F3, F5, F8, FABP2, FAS, FCGR2A,
FCGR2B, FCGR3A, FCGR3B, FCP1, FDFT1, FDPS, FGB, FGF2, FGF21, FGF23, FGF9, FGFR3, FGG, FKBP4, FKBP8, FLG, FLNA, FLT4, FMR1, FOXO3, FSHB, FTO, FXN, FZD3, G6PC1,
GABRG2, GAK, GDNF, GGT2P, GHR, GHRL, GHSR, GIGYF2, GNAS, GNB3, GOT1, GOT1L1, GPIHBP1, GPR17, GPT, GPX4, GRIP1, GRM7, GRN, GSTM1, GSTP1, GSTT1, H2AX, H2AZ1, HADHA,
HAVCR1, HCRT, HFE, HGF, HIF1A, HIF1AN, HIVEP3, HK1, HLA-B, HLA-C, HLA-DQB1, HLA-DRB1, HLA-E, HLA-G, HNRNPA2B1, HRH1, HRNR, HSF2, HSPA1A, HSPA8, HTR1B, HTR2A, HTR2C, HTT, ICOS,
IFNG, IFT74, IGF1, IGF1R, IGFBP3, IGHE, IKBKG, IL10, IL18, IL1A, IL1B, IL1RN, IL23A, IL23R, IL4, IL4R, IL6, IL6R, IMPG1, INHBA, INHBB, INS, IRF3, IRS1, ITGA2B,
ITM2B, JAK2, KCNC2, KCNJ12, KCNJ2, KDR, KHDC3L, KIR3DL2, KIT, KLK1, KLK14, KLK3, KLK5, KRAS, LAMTOR5, LCN2, LDLR, LEAP2, LEP, LGALS3, LMAN1, LMNA, LNPEP, LPA, LPL,
LRRK2, LTA, LYN, LYPLAL1, MAD2L1, MALAT1, MAOA, MAP1LC3A, MAPK1, MAPK14, MAPK3, MAPRE1, MAPRE3, MAPT, MBL2, MBNL1, MCM2, MDM2, MECP2, MGMT, MIR124-1, MIR146A, MIR21, MKI67, MMP1,
MMP2, MMP9, MOG, MPO, MS4A1, MSH2, MSH3, MTHFD1, MTHFR, MTOR, MTRF1, MUC1, MUC5AC, MUTYH, MVP, MYC, MYOC, NCOA2, NEFM, NES, NEWENTRY, NKX2-1, NLRP2, NLRP7, NOD2,
NOG, NOS1, NOS1AP, NOS3, NOTCH1, NPC1L1, NPHS2, NQO2, NR3C1, NRG1, NRTN, OCLN, OPN1LW, OPN1MW2, OPN1SW, OPRD1, OPRK1, OPTN, P2RY1, PAFAH1B1, PAX4, PCLO, PCSK9, PDCD4, PDLIM2,
PIGF, PIK3CA, PIK3CG, PLA2G2A, PLA2G7, PLAT, PLAUR, PLCG2, PML, PNPLA3, POLH, PON1, POU5F1, PPA1, PPARG, PPP1R13L, PPP1R1B, PRKAR1A, PRKAR2A, PRKCA, PRKCD, PRMT1, PROM1, PRPH2, PSCA,
PSEN1, PSMB8, PSMB9, PSPN, PTCH1, PTEN, PTGES, PTH, PTK2B, PTPN22, PTTG1, PXN, PYY, RAB31, RARB, RBM3, RBP4, RDX, REN, RET, RHO, RNLS, RRM1, RRM2, RRM2B,
RTN4, RUNX1, RYR1, S100A4, S100A9, S100B, SAA1, SAA2, SCN5A, SELE, SELP, SEMA3A, SEMA4D, SERPINE1, SF3B1, SFN, SFTPA2, SLC1A2, SLC22A1, SLC25A12, SLC2A1, SLC40A1, SLC4A5, SLC6A4, SLC9A3,
SMARCB1, SNAI1, SNCA, SOD1, SOD2, SOX2, SPAM1, SPARC, SPP1, SPPL2A, SPPL2B, SRSF2, STAT1, STX8, SUMO1, TAS2R38, TBCB, TCF7L2, TCN2, TERT, TET2, TF, TFAP2A, TFPI, TG,
TGFB1, TGFBR1, TGM2, TH, THBS1, THRA, TIMP2, TLR2, TLR4, TLR5, TNF, TNFRSF11A, TNFRSF11B, TNFRSF1A, TNFRSF1B, TNFRSF8, TNFSF10, TNFSF13, TNFSF13B, TNFSF15, TOMM40, TOP2A, TP53, TPH1, TPH2,
TPT1, TRPM8, TTR, TWSG1, TYMS, U2AF1, UCHL5, UMOD, VCAM1, VCP, VDR, VEGFA, VEGFC, VHL, VPS4A, VPS4B, VTRNA2-1, VWF, WNT5A, WT1, XPO1, XRCC1, YAP1, ZMPSTE24
